Organism: Homo sapiens
Source: Harmonizome dataset GeneRIF Biological Term Annotations
Set type: biological term
Association: gene-biological term associations from literature-supported statements describing functions of genes
Measurement: association by literature curation

Genes (26):
- VHL (von Hippel-Lindau tumor suppressor)
- ZP3 (zona pellucida glycoprotein 3)
- PTEN (phosphatase and tensin homolog)
- BSPH1 (binder of sperm protein homolog 1)
- TNF (tumor necrosis factor)
- SPAM1 (sperm adhesion molecule 1)
- CAMP (cathelicidin antimicrobial peptide)
- CST8 (cystatin 8)
- ADRA1A (adrenoceptor alpha 1A)
- PRKAG1 (protein kinase AMP-activated non-catalytic subunit gamma 1)
- DCXR (dicarbonyl and L-xylulose reductase)
- FOLR1 (folate receptor alpha)
- NPPC (natriuretic peptide C)
- NPC2 (NPC intracellular cholesterol transporter 2)
- MME (membrane metalloendopeptidase)
- CRISP1 (cysteine rich secretory protein 1)
- CXCL8 (C-X-C motif chemokine ligand 8)
- DEFB118 (defensin beta 118)
- SPAG11B (sperm associated antigen 11B)
- SRD5A2 (steroid 5 alpha-reductase 2)
- PPARG (peroxisome proliferator activated receptor gamma)
- FABP4 (fatty acid binding protein 4)
- HLA-G (major histocompatibility complex, class I, G)
- IL6 (interleukin 6)
- PRKAA1 (protein kinase AMP-activated catalytic subunit alpha 1)
- PRKAB1 (protein kinase AMP-activated non-catalytic subunit beta 1)

Gene set: epididymal
